Organism: Drosophila melanogaster
Source: FlyEnrichr library GO Biological Process GeneRIF Predicted zscore
Set type: genes predicted for the term from their co-expression with genes already linked to it

Genes (67):
- Ada2b (transcriptional Adaptor 2b)
- ADD1 (ADD domain-containing protein 1)
- alphaTub67C (alpha-Tubulin at 67C)
- ana2 (anastral spindle 2)
- Apc2 (Adenomatous polyposis coli 2)
- Art1 (Arginine methyltransferase 1)
- asl (asterless)
- bam (bag of marbles)
- BigH1 (Histone H1 variant BigH1)
- cact (cactus)
- cal1 (chromosome alignment defect 1)
- cav (caravaggio)
- Cbl (Cbl proto-oncogene)
- Cdc6 (Cell division cycle 6)
- Cdk2 (Cyclin-dependent kinase 2)
- Cenp-C (Centromeric protein-C)
- CG6927 (uncharacterized protein)
- chm (chameau)
- Cul1 (Cullin 1)
- CycA (Cyclin A)
- CycD (Cyclin D)
- CycE (Cyclin E)
- DCAF12 (DDB1 and CUL4 associated factor 12)
- dco (discs overgrown)
- Drep2 (DNA fragmentation factor-related protein 2)
- dup (double parked)
- ebi (ebi)
- elg1 (enhanced level of genomic instability 1)
- elgi (early girl)
- esc (extra sexcombs)
- gammaTub37C (gamma-Tubulin at 37C)
- gcl (germ cell-less)
- Gem3 (Gemin 3)
- Grip71 (Grip71)
- grp (grapes)
- gus (gustavus)
- gwl (greatwall)
- Hpf1 (Histone PARylation factor 1)
- Jabba (jabba)
- Larp7 (La related protein 7)
- lok (loki)
- mad2 (mad2)
- MAN1 (MAN1)
- Marcal1 (Marcal1)
- mbt (mushroom bodies tiny)
- Mcm10 (Minichromosome maintenance 10)
- me31B (maternal expression at 31B)
- mnb (minibrain)
- mod(mdg4) (modifier of mdg4)
- mtrm (matrimony)
- Nadk1b (NAD kinase 1b)
- Nek2 (Nek2)
- Nop60B (Nucleolar protein at 60B)
- nopo (no poles)
- otu (ovarian tumor)
- phr6-4 ((6-4)-photolyase)
- pim (pimples)
- polo (polo)
- Ptp61F (Protein tyrosine phosphatase 61F)
- Pxt (Peroxinectin-like)
- rdx (roadkill)
- Sas-6 (Spindle assembly abnormal 6)
- spag (spaghetti)
- spd-2 (spindle defective 2)
- Sse (Separase)
- sub (subito)
- SuUR (Suppressor of Under-Replication)

Gene list: regulation of meiotic cell cycle (GO:0051445)
